Compound: GSK1819799A
Species: Homo sapiens
Database: Probes & Drugs

Targets (17):
- IGF1R (insulin like growth factor 1 receptor): inhibitor; biochemical pActivity 5.9
- CDK17 (cyclin dependent kinase 17): inhibitor; biochemical pActivity 5.66
- SPR (sepiapterin reductase): inhibitor; biochemical pActivity 5.7
- AKT1 (AKT serine/threonine kinase 1): inhibitor; biochemical pActivity 5.71
- MAPK8 (mitogen-activated protein kinase 8): inhibitor; biochemical pActivity 7.07
- GAK (cyclin G associated kinase): inhibitor; biochemical pActivity 6.45
- ACLY (ATP citrate lyase): inhibitor; biochemical pActivity 5.7
- INSR (insulin receptor): inhibitor; biochemical pActivity 6.09
- PIM2 (Pim-2 proto-oncogene, serine/threonine kinase): inhibitor; biochemical pActivity 5.77
- FRK (fyn related Src family tyrosine kinase): inhibitor; biochemical pActivity 5.95
- PIM1 (Pim-1 proto-oncogene, serine/threonine kinase): inhibitor; biochemical pActivity 5.88
- MAP2K1 (mitogen-activated protein kinase kinase 1): inhibitor; biochemical pActivity 5.73
- AKT2 (AKT serine/threonine kinase 2): inhibitor; biochemical pActivity 5.71
- PTK2B (protein tyrosine kinase 2 beta): inhibitor; biochemical pActivity 6.33
- MAPK9 (mitogen-activated protein kinase 9): inhibitor; biochemical pActivity 7.13
- TTK (TTK protein kinase): inhibitor; biochemical pActivity 6.18
- PTK2 (protein tyrosine kinase 2): inhibitor; biochemical pActivity 6.28
